# Uncharacterized-8 iModulon

Organism: Staphylococcus aureus USA300
Source: iModulonDB, dataset staph_precise165
Method: independent component analysis of an RNA expression compendium
Expression variance explained: 0.93%

Member genes:
- ccU (USA300HOU_RS00180): hypothetical protein [Function unknown]
- USA300HOU_RS00230: MBL fold metallo-hydrolase
- arcA (USA300HOU_RS00325): arginine deiminase [Amino acid transport and metabolism]
- USA300HOU_RS00400: hypothetical protein
- USA300HOU_RS00460: hypothetical protein
- USA300HOU_RS15010: hypothetical protein
- USA300HOU_RS15055: hypothetical protein
- USA300HOU_RS03340: hypothetical protein [Replication, recombination and repair]
- USA300HOU_RS03925: hypothetical protein
- USA300HOU_RS04510: DUF368 domain-containing protein [Function unknown]
- USA300HOU_RS04840: LysR family transcriptional regulator [Transcription]
- oppB (USA300HOU_RS04930): peptide ABC transporter permease [Inorganic ion transport and metabolism]
- appC (USA300HOU_RS04935): peptide ABC transporter permease [Inorganic ion transport and metabolism]
- USA300HOU_RS05605: hypothetical protein
- USA300HOU_RS05780: hypothetical protein
- USA300HOU_RS05785: FPRL1 inhibitory protein
- shetA (USA300HOU_RS05880): permease [Inorganic ion transport and metabolism]
- USA300HOU_RS06805: hypothetical protein
- trpD (USA300HOU_RS06970): anthranilate phosphoribosyltransferase [Amino acid transport and metabolism]
- USA300HOU_RS07230: hypothetical protein
- USA300HOU_RS07565: hypothetical protein
- USA300HOU_RS07795: hypothetical protein
- USA300HOU_RS07910: helix-turn-helix domain-containing protein
- gspE (USA300HOU_RS08245): hypothetical protein [ Intracellular trafficking, secretion, and vesicular transport]
- sigS (USA300HOU_RS09435): RNA polymerase sigma factor SigS [Transcription]
- sigS (USA300HOU_RS09440): competence protein ComK [Transcription]
- USA300HOU_RS09505: IS200/IS605 family transposase
- USA300HOU_RS15390: hypothetical protein
- USA300HOU_RS10430: hypothetical protein
- USA300HOU_RS10545: hypothetical protein
- USA300HOU_RS10815: hypothetical protein
- USA300HOU_RS11055: hypothetical protein
- kdpC (USA300HOU_RS11205): potassium-transporting ATPase subunit C [Inorganic ion transport and metabolism]
- USA300HOU_RS11280: hypothetical protein
- USA300HOU_RS11285: hypothetical protein
- USA300HOU_RS11350: hypothetical protein
- USA300HOU_RS11610: hypothetical protein
- USA300HOU_RS11910: hypothetical protein
- USA300HOU_RS11920: hypothetical protein
- USA300HOU_RS12215: hypothetical protein
- USA300HOU_RS12270: hypothetical protein
- USA300HOU_RS12445: hypothetical protein
- USA300HOU_RS12530: hypothetical protein
- USA300HOU_RS12760: membrane protein [Function unknown]
- USA300HOU_RS13205: alanine glycine permease [Amino acid transport and metabolism]
- USA300HOU_RS13445: hypothetical protein
- USA300HOU_RS15570: hypothetical protein
- USA300HOU_RS13560: hypothetical protein
- USA300HOU_RS14225: hypothetical protein
- USA300HOU_RS15855

Function: Uncharacterized
Category: uncharacterized
